# meiotic DNA recombinase assembly

Organism: Rattus norvegicus
Source: Gene Ontology annotations
Aspect: biological process
Evidence codes: IBA biological aspect of ancestor

During meiosis, the aggregation, arrangement and bonding together of strand exchange proteins (recombinases) to form higher order oligomers on single-stranded DNA.

Genes annotated directly (1):
- Rad51c (RAD51 paralog C): involved in, IBA

Further genes annotated to more specific terms (1):
- Mcmdc2 (minichromosome maintenance domain containing 2)

Identifier: GO:0000707
Parent terms: is a DNA recombinase assembly; is a meiosis I cell cycle process
Child terms with annotated genes: meiotic recombination nodule assembly (1)
